# Cavitation

Organism: Homo sapiens
Source: Harmonizome dataset DisGeNET Gene-Disease Associations
Set type: disease
Association: gene-disease associations curated from genetic association studies
Measurement: genetic association by data aggregation from genome-wide association and other genetic association studies

Genes (46):
ALB, ALK, ARPP21, ASRGL1, BMP6, CD274, CDH11, CEACAM5, CHRM3, COL22A1, CRP, CSF2, CSF3, DCPS, EGF, EGFR, FBXO11, FUS, GALNS, GAST, GFAP, GRM1, HIF1A, LALBA, LAMC2,
LAMTOR1, LYZ, MMP1, MMP8, MMP9, NEFL, PAEP, PAGR1, PLXNA2, PRG4, ROS1, RPE, SLC11A1, SLURP1, SYNE1, TCOF1, TNF, TREM1, TSPO, VEGFA, WFDC1

Link: https://www.disgenet.org/browser/0/1/0/C1510420
